GO term: cyclic-nucleotide phosphodiesterase activity
Species: Rattus norvegicus
Database: Gene Ontology annotations
Description: Catalysis of the reaction: a nucleoside cyclic phosphate + H2O = a nucleoside phosphate.
Identifier: GO:0004112
Parent terms: is a phosphoric diester hydrolase activity
Child terms with annotated genes: 2',3'-cyclic-nucleotide 3'-phosphodiesterase activity (1); 3',5'-cyclic-nucleotide phosphodiesterase activity (25); 2',3'-cyclic-nucleotide 2'-phosphodiesterase activity (1)
Aspect: molecular function
Evidence codes: IBA biological aspect of ancestor; IDA direct assay; IEA electronic annotation; IMP mutant phenotype; ISO sequence orthology; TAS traceable author statement

Genes annotated directly (10):
- Pde3a (phosphodiesterase 3A): enables, TAS PMID:11673261; IEA
- Pde1b (phosphodiesterase 1B): enables, IDA PMID:1326532
- Pde10a (phosphodiesterase 10A): enables, IDA PMID:10583409; IDA PMID:14604994
- Pde5a (phosphodiesterase 5A): enables, ISO
- Pde7b (phosphodiesterase 7B): enables, IEA
- Mpped2 (metallophosphoesterase domain containing 2): enables, IBA
- Pde3b (phosphodiesterase 3B): enables, IEA
- Pde4d (phosphodiesterase 4D): enables, IDA PMID:12834813
- Pde4a (phosphodiesterase 4A): enables, IDA PMID:12810716
- Pde7a (phosphodiesterase 7A): enables, IMP PMID:17010967; IEA

Further genes annotated to more specific terms (18):
Adprm, Cnp, Enpp1, Pde11a, Pde1a, Pde1c, Pde2a, Pde4b, Pde4c, Pde6a, Pde6b, Pde6c, Pde6g, Pde6h, Pde8a, Pde8b, Pde9a, Prune1
